CUL5
Homo sapiens, miEAA, miRTarBase mature

microRNAs (17):
- hsa-miR-205-5p
- hsa-miR-181d-5p
- hsa-miR-181b-5p
- hsa-miR-148b-3p
- hsa-miR-142-3p
- hsa-miR-100-5p
- hsa-miR-215-5p
- hsa-miR-181a-5p
- hsa-miR-484
- hsa-miR-192-5p
- hsa-miR-375-3p
- hsa-miR-7-5p
- hsa-miR-181c-5p
- hsa-miR-92a-3p
- hsa-miR-182-5p
- hsa-miR-19a-3p
- hsa-miR-19b-3p
